# apoptosis: absent

Organism: Saccharomyces cerevisiae S288C
Source: Saccharomyces Genome Database phenotype annotations

An energy-dependent, programmed form of cell death that is characterized by phenotypic markers such as increased levels of reactive oxygen species (often detected via DHE staining), externalization of phosphatidylserine (measured by annexin V staining), and DNA fragmentation (detected using the TUNEL assay). Other processes observed during apoptosis include chromosome condensation and breakdown of mitochondria, including loss of membrane potential and release of cytochrome c. Cells undergoing apoptosis do not lose plasma membrane integrity (measured by propidium iodide staining) until late in the process.

Genes whose perturbation gives this phenotype (4):
- IZH3 (Izh3p): null, classical genetics, treated with antimicrobial peptide dermaseptin S3 (1-16) (20, no increase in TUNEL positive cells vs 30% in wildtype PMID:17587229
- AIF1 (Aif1p): null, classical genetics, treated with antimicrobial peptide dermaseptin S3 (1-16) (20, no increase in TUNEL positive cells vs 30% in wildtype PMID:17587229
- STM1 (Stm1p): null, classical genetics, treated with antimicrobial peptide dermaseptin S3 (1-16) (20, no increase in TUNEL positive cells vs 30% in wildtype PMID:17587229
- IZH2 (PAQR-type receptor): null, classical genetics, treated with antimicrobial peptide dermaseptin S3 (1-16) (20, no increase in TUNEL positive cells vs 30% in wildtype PMID:17587229

Further genes annotated to more specific terms (1):
- NMA111 (Nma111p)

Child terms with annotated genes: apoptosis: absent (hydrogen peroxide) (1)
